Set: subcortical
Species: Homo sapiens
Database: Harmonizome dataset GeneRIF Biological Term Annotations
Set type: biological term
Association: gene-biological term associations from literature-supported statements describing functions of genes
Measurement: association by literature curation

Genes (48):
- AGTR1 (angiotensin II receptor type 1)
- ANP32A (acidic nuclear phosphoprotein 32 family member A)
- APOA1 (apolipoprotein A1)
- APOB (apolipoprotein B)
- APOE (apolipoprotein E)
- CACNA1C (calcium voltage-gated channel subunit alpha1 C)
- CDK18 (cyclin dependent kinase 18)
- CHAT (choline O-acetyltransferase)
- CLN3 (CLN3 lysosomal/endosomal transmembrane protein, battenin)
- DCX (doublecortin)
- DMPK (DM1 protein kinase)
- DRD2 (dopamine receptor D2)
- FGFR2 (fibroblast growth factor receptor 2)
- FMR1 (fragile X messenger ribonucleoprotein 1)
- FOXP1 (forkhead box P1)
- FOXP2 (forkhead box P2)
- GRIN3A (glutamate ionotropic receptor NMDA type subunit 3A)
- HEPACAM (hepatic and glial cell adhesion molecule)
- HRH3 (histamine receptor H3)
- HTRA1 (HtrA serine peptidase 1)
- ICAM1 (intercellular adhesion molecule 1)
- LPA (lipoprotein(a))
- MAPT (microtubule associated protein tau)
- MBP (myelin basic protein)
- MCL1 (MCL1 apoptosis regulator, BCL2 family member)
- MLC1 (modulator of VRAC current 1)
- MMP2 (matrix metallopeptidase 2)
- MMP3 (matrix metallopeptidase 3)
- MMP9 (matrix metallopeptidase 9)
- MTHFR (methylenetetrahydrofolate reductase)
- MYO5A (myosin VA)
- NEFL (neurofilament light chain)
- NOS3 (nitric oxide synthase 3)
- NOTCH3 (notch receptor 3)
- NPPB (natriuretic peptide B)
- NPY (neuropeptide Y)
- P2RY12 (purinergic receptor P2Y12)
- PAFAH1B1 (platelet activating factor acetylhydrolase 1b regulatory subunit 1)
- PARK7 (Parkinsonism associated deglycase)
- PC (pyruvate carboxylase)
- PRKCH (protein kinase C eta)
- PSEN1 (presenilin 1)
- QPCT (glutaminyl-peptide cyclotransferase)
- RAPGEF1 (Rap guanine nucleotide exchange factor 1)
- SCNN1D (sodium channel epithelial 1 subunit delta)
- SLC6A3 (solute carrier family 6 member 3)
- SLC6A4 (solute carrier family 6 member 4)
- STS (steroid sulfatase)
